# regulation of vitamin metabolic process

Organism: Rattus norvegicus
Source: Gene Ontology annotations
Aspect: biological process
Evidence codes: ISO sequence orthology

Any process that modulates the frequency, rate or extent of the chemical reactions and pathways involving a vitamin, one of a number of unrelated organic substances that occur in many foods in small amounts and that are necessary in trace amounts for the normal metabolic functioning of the body.

Genes annotated directly (1):
- Cd320 (CD320 molecule): acts upstream of or within, ISO

Further genes annotated to more specific terms (10):
- Akr1c3 (aldo-keto reductase family 1, member C3)
- Gfi1 (growth factor independent 1 transcriptional repressor)
- Ifng (interferon gamma)
- Nfkb1 (nuclear factor kappa B subunit 1)
- Prmt3 (protein arginine methyltransferase 3)
- Rdh10 (retinol dehydrogenase 10)
- Rdh16 (retinol dehydrogenase 16)
- Snai1 (snail family transcriptional repressor 1)
- Snai2 (snail family transcriptional repressor 2)
- Tnf (tumor necrosis factor)

Identifier: GO:0030656
Synonyms: regulation of vitamin metabolism
Parent terms: is a regulation of small molecule metabolic process
Regulates: regulates vitamin metabolic process
Child terms with annotated genes: positive regulation of vitamin metabolic process (4); negative regulation of vitamin metabolic process (6); regulation of vitamin D biosynthetic process (6); regulation of retinoic acid biosynthetic process (4)
